# TEAD4 (TEA domain transcription factor 4) (part 4 of 8)

Organism: Homo sapiens
Source: GTRD 20.06
Method: at least one ChIP-seq meta-cluster of the factor in the promoter, -1000 to +100 bp from the transcription start site

Bound genes, continued:
ENSG00000258689, ENSG00000258691, ENSG00000258704, ENSG00000258711, ENSG00000258728, ENSG00000258740, ENSG00000258743, ENSG00000258748, ENSG00000258754, ENSG00000258773, ENSG00000258774, ENSG00000258777, ENSG00000258790, ENSG00000258793, ENSG00000258809, ENSG00000258813, ENSG00000258829, ENSG00000258851, ENSG00000258881, ENSG00000258887, ENSG00000258896, ENSG00000258924, ENSG00000258941, ENSG00000258957, ENSG00000258968,
ENSG00000258982, ENSG00000258989, ENSG00000258993, ENSG00000258998, ENSG00000258999, ENSG00000259003, ENSG00000259013, ENSG00000259023, ENSG00000259054, ENSG00000259059, ENSG00000259060, ENSG00000259066, ENSG00000259078, ENSG00000259080, ENSG00000259088, ENSG00000259093, ENSG00000259132, ENSG00000259160, ENSG00000259164, ENSG00000259171, ENSG00000259201, ENSG00000259228, ENSG00000259235, ENSG00000259238, ENSG00000259251,
ENSG00000259275, ENSG00000259279, ENSG00000259280, ENSG00000259285, ENSG00000259288, ENSG00000259300, ENSG00000259315, ENSG00000259319, ENSG00000259348, ENSG00000259349, ENSG00000259354, ENSG00000259370, ENSG00000259380, ENSG00000259404, ENSG00000259409, ENSG00000259424, ENSG00000259425, ENSG00000259441, ENSG00000259459, ENSG00000259467, ENSG00000259474, ENSG00000259475, ENSG00000259500, ENSG00000259521, ENSG00000259522,
ENSG00000259555, ENSG00000259558, ENSG00000259562, ENSG00000259572, ENSG00000259577, ENSG00000259579, ENSG00000259581, ENSG00000259595, ENSG00000259602, ENSG00000259641, ENSG00000259675, ENSG00000259685, ENSG00000259687, ENSG00000259702, ENSG00000259703, ENSG00000259709, ENSG00000259712, ENSG00000259717, ENSG00000259720, ENSG00000259725, ENSG00000259738, ENSG00000259753, ENSG00000259755, ENSG00000259784, ENSG00000259788,
ENSG00000259826, ENSG00000259827, ENSG00000259843, ENSG00000259856, ENSG00000259864, ENSG00000259867, ENSG00000259899, ENSG00000259929, ENSG00000259943, ENSG00000259953, ENSG00000260000, ENSG00000260007, ENSG00000260018, ENSG00000260031, ENSG00000260081, ENSG00000260093, ENSG00000260101, ENSG00000260156, ENSG00000260159, ENSG00000260173, ENSG00000260174, ENSG00000260184, ENSG00000260209, ENSG00000260213, ENSG00000260219,
ENSG00000260233, ENSG00000260249, ENSG00000260274, ENSG00000260282, ENSG00000260285, ENSG00000260317, ENSG00000260340, ENSG00000260342, ENSG00000260350, ENSG00000260352, ENSG00000260404, ENSG00000260430, ENSG00000260440, ENSG00000260443, ENSG00000260450, ENSG00000260475, ENSG00000260493, ENSG00000260498, ENSG00000260519, ENSG00000260526, ENSG00000260537, ENSG00000260549, ENSG00000260565, ENSG00000260608, ENSG00000260622,
ENSG00000260624, ENSG00000260641, ENSG00000260650, ENSG00000260657, ENSG00000260669, ENSG00000260674, ENSG00000260678, ENSG00000260702, ENSG00000260706, ENSG00000260724, ENSG00000260729, ENSG00000260735, ENSG00000260742, ENSG00000260774, ENSG00000260806, ENSG00000260828, ENSG00000260874, ENSG00000260899, ENSG00000260905, ENSG00000260910, ENSG00000260914, ENSG00000260924, ENSG00000260927, ENSG00000260944, ENSG00000260990,
ENSG00000261002, ENSG00000261017, ENSG00000261029, ENSG00000261045, ENSG00000261067, ENSG00000261071, ENSG00000261092, ENSG00000261130, ENSG00000261147, ENSG00000261220, ENSG00000261226, ENSG00000261227, ENSG00000261232, ENSG00000261242, ENSG00000261348, ENSG00000261420, ENSG00000261423, ENSG00000261427, ENSG00000261431, ENSG00000261439, ENSG00000261459, ENSG00000261485, ENSG00000261487, ENSG00000261496, ENSG00000261514,
ENSG00000261522, ENSG00000261553, ENSG00000261574, ENSG00000261575, ENSG00000261595, ENSG00000261606, ENSG00000261635, ENSG00000261691, ENSG00000261717, ENSG00000261759, ENSG00000261761, ENSG00000261832, ENSG00000261863, ENSG00000261886, ENSG00000262001, ENSG00000262099, ENSG00000262304, ENSG00000262481, ENSG00000262560, ENSG00000262583, ENSG00000262587, ENSG00000262633, ENSG00000262660, ENSG00000262691, ENSG00000262703,
ENSG00000262708, ENSG00000262759, ENSG00000262772, ENSG00000262801, ENSG00000262831, ENSG00000262879, ENSG00000263020, ENSG00000263063, ENSG00000263082, ENSG00000263212, ENSG00000263252, ENSG00000263293, ENSG00000263300, ENSG00000263307, ENSG00000263312, ENSG00000263368, ENSG00000263370, ENSG00000263620, ENSG00000263627, ENSG00000263648, ENSG00000263682, ENSG00000263709, ENSG00000263748, ENSG00000263809, ENSG00000263873,
ENSG00000263884, ENSG00000263917, ENSG00000263934, ENSG00000263963, ENSG00000264031, ENSG00000264057, ENSG00000264070, ENSG00000264148, ENSG00000264187, ENSG00000264189, ENSG00000264193, ENSG00000264289, ENSG00000264300, ENSG00000264340, ENSG00000264345, ENSG00000264431, ENSG00000264435, ENSG00000264488, ENSG00000264538, ENSG00000264545, ENSG00000264630, ENSG00000264668, ENSG00000264689, ENSG00000264772, ENSG00000264834,
ENSG00000264907, ENSG00000264920, ENSG00000264970, ENSG00000265008, ENSG00000265179, ENSG00000265257, ENSG00000265261, ENSG00000265313, ENSG00000265342, ENSG00000265428, ENSG00000265690, ENSG00000265799, ENSG00000265818, ENSG00000265883, ENSG00000265888, ENSG00000265907, ENSG00000265946, ENSG00000266155, ENSG00000266202, ENSG00000266282, ENSG00000266304, ENSG00000266373, ENSG00000266441, ENSG00000266501, ENSG00000266527,
ENSG00000266575, ENSG00000266604, ENSG00000266708, ENSG00000266824, ENSG00000266844, ENSG00000266885, ENSG00000266904, ENSG00000266905, ENSG00000266943, ENSG00000266950, ENSG00000266955, ENSG00000266959, ENSG00000266960, ENSG00000266969, ENSG00000266997, ENSG00000267001, ENSG00000267002, ENSG00000267022, ENSG00000267036, ENSG00000267059, ENSG00000267110, ENSG00000267120, ENSG00000267121, ENSG00000267140, ENSG00000267144,
ENSG00000267145, ENSG00000267150, ENSG00000267168, ENSG00000267173, ENSG00000267174, ENSG00000267179, ENSG00000267191, ENSG00000267228, ENSG00000267261, ENSG00000267265, ENSG00000267268, ENSG00000267278, ENSG00000267280, ENSG00000267282, ENSG00000267287, ENSG00000267299, ENSG00000267314, ENSG00000267318, ENSG00000267319, ENSG00000267322, ENSG00000267332, ENSG00000267334, ENSG00000267335, ENSG00000267340, ENSG00000267348,
ENSG00000267360, ENSG00000267370, ENSG00000267375, ENSG00000267383, ENSG00000267395, ENSG00000267396, ENSG00000267402, ENSG00000267416, ENSG00000267422, ENSG00000267446, ENSG00000267452, ENSG00000267475, ENSG00000267477, ENSG00000267518, ENSG00000267519, ENSG00000267526, ENSG00000267530, ENSG00000267532, ENSG00000267561, ENSG00000267581, ENSG00000267582, ENSG00000267591, ENSG00000267597, ENSG00000267598, ENSG00000267604,
ENSG00000267611, ENSG00000267642, ENSG00000267647, ENSG00000267658, ENSG00000267676, ENSG00000267699, ENSG00000267733, ENSG00000267737, ENSG00000267740, ENSG00000267750, ENSG00000267751, ENSG00000267760, ENSG00000267764, ENSG00000267778, ENSG00000267858, ENSG00000267905, ENSG00000267986, ENSG00000268061, ENSG00000268100, ENSG00000268107, ENSG00000268133, ENSG00000268163, ENSG00000268173, ENSG00000268186, ENSG00000268230,
ENSG00000268266, ENSG00000268267, ENSG00000268279, ENSG00000268364, ENSG00000268400, ENSG00000268543, ENSG00000268564, ENSG00000268729, ENSG00000268744, ENSG00000268750, ENSG00000268790, ENSG00000268849, ENSG00000268858, ENSG00000268870, ENSG00000268889, ENSG00000268892, ENSG00000269014, ENSG00000269019, ENSG00000269026, ENSG00000269038, ENSG00000269107, ENSG00000269139, ENSG00000269145, ENSG00000269172, ENSG00000269181,
ENSG00000269303, ENSG00000269307, ENSG00000269352, ENSG00000269388, ENSG00000269403, ENSG00000269460, ENSG00000269473, ENSG00000269476, ENSG00000269514, ENSG00000269519, ENSG00000269533, ENSG00000269546, ENSG00000269547, ENSG00000269549, ENSG00000269580, ENSG00000269590, ENSG00000269646, ENSG00000269693, ENSG00000269749, ENSG00000269755, ENSG00000269800, ENSG00000269811, ENSG00000269921, ENSG00000269961, ENSG00000269968,
ENSG00000270069, ENSG00000270084, ENSG00000270136, ENSG00000270177, ENSG00000270228, ENSG00000270252, ENSG00000270255, ENSG00000270299, ENSG00000270316, ENSG00000270330, ENSG00000270332, ENSG00000270342, ENSG00000270344, ENSG00000270385, ENSG00000270405, ENSG00000270412, ENSG00000270419, ENSG00000270435, ENSG00000270437, ENSG00000270443, ENSG00000270504, ENSG00000270532, ENSG00000270549, ENSG00000270562, ENSG00000270578,
ENSG00000270604, ENSG00000270607, ENSG00000270612, ENSG00000270711, ENSG00000270729, ENSG00000270761, ENSG00000270797, ENSG00000270842, ENSG00000270850, ENSG00000270861, ENSG00000270866, ENSG00000270876, ENSG00000270917, ENSG00000270954, ENSG00000270966, ENSG00000270976, ENSG00000270982, ENSG00000270993, ENSG00000271018, ENSG00000271040, ENSG00000271064, ENSG00000271099, ENSG00000271100, ENSG00000271119, ENSG00000271128,
ENSG00000271180, ENSG00000271200, ENSG00000271253, ENSG00000271269, ENSG00000271284, ENSG00000271335, ENSG00000271361, ENSG00000271380, ENSG00000271395, ENSG00000271430, ENSG00000271443, ENSG00000271477, ENSG00000271483, ENSG00000271526, ENSG00000271538, ENSG00000271543, ENSG00000271576, ENSG00000271616, ENSG00000271618, ENSG00000271631, ENSG00000271654, ENSG00000271680, ENSG00000271697, ENSG00000271714, ENSG00000271727,
ENSG00000271741, ENSG00000271784, ENSG00000271849, ENSG00000271853, ENSG00000271855, ENSG00000271857, ENSG00000271888, ENSG00000271938, ENSG00000271943, ENSG00000271949, ENSG00000271959, ENSG00000271980, ENSG00000271991, ENSG00000272057, ENSG00000272081, ENSG00000272086, ENSG00000272139, ENSG00000272145, ENSG00000272146, ENSG00000272162, ENSG00000272172, ENSG00000272192, ENSG00000272195, ENSG00000272205, ENSG00000272250,
ENSG00000272259, ENSG00000272269, ENSG00000272273, ENSG00000272277, ENSG00000272282, ENSG00000272346, ENSG00000272383, ENSG00000272384, ENSG00000272410, ENSG00000272438, ENSG00000272446, ENSG00000272459, ENSG00000272502, ENSG00000272523, ENSG00000272524, ENSG00000272554, ENSG00000272556, ENSG00000272562, ENSG00000272617, ENSG00000272639, ENSG00000272657, ENSG00000272662, ENSG00000272663, ENSG00000272677, ENSG00000272679,
ENSG00000272692, ENSG00000272693, ENSG00000272710, ENSG00000272721, ENSG00000272734, ENSG00000272741, ENSG00000272752, ENSG00000272762, ENSG00000272772, ENSG00000272801, ENSG00000272822, ENSG00000272853, ENSG00000272865, ENSG00000272869, ENSG00000272888, ENSG00000272894, ENSG00000272916, ENSG00000272921, ENSG00000272931, ENSG00000272933, ENSG00000272967, ENSG00000272969, ENSG00000272980, ENSG00000272994, ENSG00000273004,
ENSG00000273025, ENSG00000273046, ENSG00000273049, ENSG00000273062, ENSG00000273084, ENSG00000273106, ENSG00000273129, ENSG00000273137, ENSG00000273154, ENSG00000273155, ENSG00000273167, ENSG00000273171, ENSG00000273179, ENSG00000273184, ENSG00000273189, ENSG00000273217, ENSG00000273249, ENSG00000273255, ENSG00000273257, ENSG00000273269, ENSG00000273270, ENSG00000273272, ENSG00000273291, ENSG00000273297, ENSG00000273299,
ENSG00000273331, ENSG00000273340, ENSG00000273341, ENSG00000273345, ENSG00000273407, ENSG00000273432, ENSG00000273433, ENSG00000273472, ENSG00000273537, ENSG00000273571, ENSG00000273586, ENSG00000273596, ENSG00000273623, ENSG00000273654, ENSG00000273674, ENSG00000273701, ENSG00000273712, ENSG00000273734, ENSG00000273812, ENSG00000273870, ENSG00000273998, ENSG00000274086, ENSG00000274259, ENSG00000274269, ENSG00000274272,
ENSG00000274293, ENSG00000274322, ENSG00000274396, ENSG00000274430, ENSG00000274500, ENSG00000274547, ENSG00000274562, ENSG00000274605, ENSG00000274702, ENSG00000274721, ENSG00000274732, ENSG00000274760, ENSG00000274823, ENSG00000274864, ENSG00000274874, ENSG00000274922, ENSG00000274934, ENSG00000274949, ENSG00000275198, ENSG00000275294, ENSG00000275372, ENSG00000275381, ENSG00000275386, ENSG00000275406, ENSG00000275461,
ENSG00000275515, ENSG00000275559, ENSG00000275592, ENSG00000275613, ENSG00000275630, ENSG00000275634, ENSG00000275646, ENSG00000275673, ENSG00000275674, ENSG00000275693, ENSG00000275784, ENSG00000275839, ENSG00000275944, ENSG00000275981, ENSG00000276067, ENSG00000276074, ENSG00000276087, ENSG00000276089, ENSG00000276116, ENSG00000276141, ENSG00000276185, ENSG00000276302, ENSG00000276470, ENSG00000276528, ENSG00000276538,
ENSG00000276576, ENSG00000276667, ENSG00000276670, ENSG00000276673, ENSG00000276678, ENSG00000276771, ENSG00000276784, ENSG00000276991, ENSG00000277013, ENSG00000277072, ENSG00000277108, ENSG00000277129, ENSG00000277320, ENSG00000277324, ENSG00000277427, ENSG00000277444, ENSG00000277466, ENSG00000277502, ENSG00000277511, ENSG00000277524, ENSG00000277541, ENSG00000277542, ENSG00000277563, ENSG00000277599, ENSG00000277602,
ENSG00000277670, ENSG00000277694, ENSG00000277718, ENSG00000277757, ENSG00000277782, ENSG00000277830, ENSG00000277922, ENSG00000277967, ENSG00000277968, ENSG00000277981, ENSG00000278013, ENSG00000278026, ENSG00000278039, ENSG00000278041, ENSG00000278050, ENSG00000278144, ENSG00000278200, ENSG00000278217, ENSG00000278234, ENSG00000278292, ENSG00000278324, ENSG00000278382, ENSG00000278388, ENSG00000278400, ENSG00000278448,
ENSG00000278451, ENSG00000278513, ENSG00000278526, ENSG00000278587, ENSG00000278630, ENSG00000278752, ENSG00000278773, ENSG00000278778, ENSG00000278862, ENSG00000278863, ENSG00000278866, ENSG00000278887, ENSG00000278901, ENSG00000278905, ENSG00000278908, ENSG00000278915, ENSG00000278918, ENSG00000278922, ENSG00000278952, ENSG00000278953, ENSG00000278958, ENSG00000278962, ENSG00000278963, ENSG00000278965, ENSG00000278966,
ENSG00000278969, ENSG00000278982, ENSG00000278986, ENSG00000278987, ENSG00000278991, ENSG00000278993, ENSG00000278998, ENSG00000278999, ENSG00000279005, ENSG00000279010, ENSG00000279014, ENSG00000279022, ENSG00000279029, ENSG00000279032, ENSG00000279035, ENSG00000279040, ENSG00000279048, ENSG00000279056, ENSG00000279063, ENSG00000279068, ENSG00000279069, ENSG00000279075, ENSG00000279086, ENSG00000279093, ENSG00000279114,
ENSG00000279120, ENSG00000279123, ENSG00000279126, ENSG00000279132, ENSG00000279137, ENSG00000279140, ENSG00000279161, ENSG00000279164, ENSG00000279166, ENSG00000279171, ENSG00000279198, ENSG00000279209, ENSG00000279212, ENSG00000279223, ENSG00000279227, ENSG00000279235, ENSG00000279238, ENSG00000279243, ENSG00000279253, ENSG00000279259, ENSG00000279266, ENSG00000279275, ENSG00000279283, ENSG00000279289, ENSG00000279306,
ENSG00000279315, ENSG00000279320, ENSG00000279322, ENSG00000279329, ENSG00000279348, ENSG00000279362, ENSG00000279368, ENSG00000279369, ENSG00000279372, ENSG00000279378, ENSG00000279397, ENSG00000279407, ENSG00000279409, ENSG00000279410, ENSG00000279425, ENSG00000279430, ENSG00000279431, ENSG00000279446, ENSG00000279450, ENSG00000279459, ENSG00000279472, ENSG00000279473, ENSG00000279476, ENSG00000279488, ENSG00000279489,
ENSG00000279491, ENSG00000279495, ENSG00000279497, ENSG00000279528, ENSG00000279538, ENSG00000279539, ENSG00000279565, ENSG00000279576, ENSG00000279584, ENSG00000279590, ENSG00000279592, ENSG00000279593, ENSG00000279602, ENSG00000279608, ENSG00000279609, ENSG00000279613, ENSG00000279650, ENSG00000279656, ENSG00000279663, ENSG00000279671, ENSG00000279673, ENSG00000279683, ENSG00000279686, ENSG00000279689, ENSG00000279692,
ENSG00000279698, ENSG00000279699, ENSG00000279702, ENSG00000279711, ENSG00000279735, ENSG00000279742, ENSG00000279744, ENSG00000279747, ENSG00000279753, ENSG00000279771, ENSG00000279781, ENSG00000279789, ENSG00000279799, ENSG00000279809, ENSG00000279815, ENSG00000279821, ENSG00000279825, ENSG00000279829, ENSG00000279836, ENSG00000279840, ENSG00000279845, ENSG00000279850, ENSG00000279852, ENSG00000279859, ENSG00000279865,
ENSG00000279879, ENSG00000279881, ENSG00000279884, ENSG00000279885, ENSG00000279886, ENSG00000279901, ENSG00000279925, ENSG00000279962, ENSG00000279971, ENSG00000279992, ENSG00000280003, ENSG00000280037, ENSG00000280050, ENSG00000280054, ENSG00000280057, ENSG00000280060, ENSG00000280064, ENSG00000280073, ENSG00000280092, ENSG00000280104, ENSG00000280109, ENSG00000280129, ENSG00000280139, ENSG00000280140, ENSG00000280151,
ENSG00000280152, ENSG00000280155, ENSG00000280161, ENSG00000280163, ENSG00000280166, ENSG00000280177, ENSG00000280182, ENSG00000280186, ENSG00000280187, ENSG00000280194, ENSG00000280211, ENSG00000280217, ENSG00000280220, ENSG00000280232, ENSG00000280233, ENSG00000280247, ENSG00000280262, ENSG00000280265, ENSG00000280277, ENSG00000280284, ENSG00000280287, ENSG00000280299, ENSG00000280302, ENSG00000280303, ENSG00000280311,
ENSG00000280320, ENSG00000280321, ENSG00000280326, ENSG00000280331, ENSG00000280347, ENSG00000280351, ENSG00000280359, ENSG00000280362, ENSG00000280365, ENSG00000280367, ENSG00000280417, ENSG00000280419, ENSG00000280426, ENSG00000280435, ENSG00000280440, ENSG00000280537, ENSG00000280554, ENSG00000280571, ENSG00000280603, ENSG00000280607, ENSG00000280671, ENSG00000280744, ENSG00000280778, ENSG00000280852, ENSG00000280890,
ENSG00000280893, ENSG00000280904, ENSG00000280916, ENSG00000280987, ENSG00000281010, ENSG00000281039, ENSG00000281126, ENSG00000281162, ENSG00000281273, ENSG00000281311, ENSG00000281348, ENSG00000281501, ENSG00000281566, ENSG00000281657, ENSG00000281676, ENSG00000281741, ENSG00000281808, ENSG00000281938, ENSG00000282024, ENSG00000282097, ENSG00000282206, ENSG00000282278, ENSG00000282381, ENSG00000282413, ENSG00000282501,
ENSG00000282527, ENSG00000282682, ENSG00000282836, ENSG00000282840, ENSG00000282870, ENSG00000282897, ENSG00000282975, ENSG00000282988, ENSG00000283000, ENSG00000283023, ENSG00000283064, ENSG00000283108, ENSG00000283117, ENSG00000283143, ENSG00000283147, ENSG00000283156, ENSG00000283179, ENSG00000283189, ENSG00000283196, ENSG00000283201, ENSG00000283208, ENSG00000283224, ENSG00000283234, ENSG00000283245, ENSG00000283253,
ENSG00000283257, ENSG00000283263, ENSG00000283265, ENSG00000283299, ENSG00000283312, ENSG00000283321, ENSG00000283352, ENSG00000283430, ENSG00000283451, ENSG00000283515, ENSG00000283533, ENSG00000283549, ENSG00000283563, ENSG00000283590, ENSG00000283618, ENSG00000283619, ENSG00000283620, ENSG00000283623, ENSG00000283627, ENTPD1-AS1, ENTPD2, ENTPD3, ENTPD3-AS1, ENTPD4, ENTPD5,
ENTPD6, ENTPD7, ENTPD8, ENTR1, ENTREP1, ENTREP2, ENTREP3, ENY2, EOGT, EOLA1, EOLA1-DT, EOLA2, EOLA2-DT, EP300, EP300-AS1, EP400, EP400P1, EPAS1, EPB41, EPB41L1, EPB41L2, EPB41L3, EPB41L4A, EPB41L4A-DT, EPB41L4B,
EPB41L5, EPB42, EPC1, EPC1-AS1, EPC2, EPCAM, EPCIP-AS1, EPDR1, EPG5, EPHA1, EPHA2, EPHA3, EPHA4, EPHA5, EPHA5-AS1, EPHA6, EPHA7, EPHB3, EPHB4, EPHB6, EPHX1, EPHX2, EPHX4, EPIC1, EPM2A-DT,
EPM2AIP1, EPN1, EPN2, EPN2-AS1, EPN3, EPO, EPOP, EPOR, EPPK1, EPRS1, EPS15, EPS15-AS1, EPS15L1, EPS8, EPS8L1, EPS8L2, EPSTI1, ERAL1, ERAP1, ERAP2, ERBB2, ERBB3, ERBB4, ERBIN, ERC1,
ERC2, ERCC1, ERCC2, ERCC3, ERCC4, ERCC5, ERCC6, ERCC6L2, ERCC6L2-AS1, ERCC8, EREG, ERF, ERG28, ERGIC1, ERGIC2, ERGIC3, ERH, ERI1, ERI2, ERI3, ERICH1, ERICH3, ERICH6, ERICH6-AS1, ERLEC1,
ERLIN1, ERLIN2, ERLN, ERLNC1, ERMAP, ERMARD, ERMP1, ERN1, ERN2, ERO1A, ERO1B, ERP27, ERP29, ERP44, ERRFI1, ERVE-5, ERVFRD-1, ERVK3-1, ERVMER34-1, ERVV-2, ESAM, ESAM-AS1, ESCO1, ESCO2, ESD,
ESF1, ESPL1, ESPN, ESPNL, ESR1, ESR2, ESRG, ESRP1, ESRP2, ESRRA, ESRRG, ESS2, ESYT1, ESYT2, ESYT3, ETAA1, ETF1, ETFA, ETFB, ETFBKMT, ETFRF1, ETHE1, ETNK1, ETNK1-DT, ETNK2,
ETS1, ETS2, ETV1, ETV3, ETV4, ETV5, ETV6, EVA1A, EVA1A-AS, EVA1C, EVI2A, EVI2B, EVI5, EVL, EVPL, EVPLL, EVX1, EWSAT1, EWSR1, EXD1, EXD2, EXD3, EXO1, EXO5, EXOC1L,
EXOC2, EXOC3, EXOC3L1, EXOC3L2, EXOC3L4, EXOC4, EXOC5, EXOC6, EXOC6B, EXOC7, EXOC8, EXOG, EXOSC10, EXOSC2, EXOSC3, EXOSC4, EXOSC5, EXOSC6, EXOSC7, EXOSC8, EXOSC8P1, EXOSC9, EXPH5, EXT1, EXTL1,
EXTL2, EXTL3, EXTL3-AS1, EYA1, EYA2, EYA3, EYA4, EYS, EZH1, EZH2, EZR, EZR-AS1, F10-AS1, F11-AS1, F11R, F12, F13A1, F2, F2R, F2RL1, F2RL2, F3, F5, F7, F8,
FA2H, FAABTP, FAAH, FAAH2, FAAP100, FAAP20, FABP1, FABP3, FABP5, FABP5P3, FABP5P5, FADD, FADS1, FADS2, FADS3, FADS6, FAF1, FAF2, FAH, FAHD1, FAHD2A, FAIM, FAIM2, FAM107A, FAM107B,
FAM110A, FAM110B, FAM110C, FAM111A, FAM111A-DT, FAM111B, FAM114A1, FAM114A2, FAM117A, FAM117B, FAM120A, FAM120AOS, FAM120B, FAM120C, FAM124A, FAM131A, FAM131B-AS2, FAM131C, FAM133A, FAM133B, FAM133GP, FAM135A, FAM135B, FAM138E, FAM13A,
FAM13B, FAM13C, FAM149A, FAM149B1, FAM151B, FAM151B-DT, FAM161A, FAM161B, FAM162A, FAM162B, FAM163B, FAM167A, FAM168A, FAM168B, FAM169A, FAM169BP, FAM171A2, FAM171B, FAM174A, FAM174A-DT, FAM174B, FAM174C, FAM177B, FAM178B, FAM185A,
FAM186A, FAM187A, FAM193A, FAM193B, FAM199X, FAM204A, FAM20B, FAM20C, FAM216A, FAM217B, FAM219A, FAM219B, FAM21EP, FAM220A, FAM221A, FAM222A, FAM222A-AS1, FAM222B, FAM225B, FAM227B, FAM228B, FAM229A, FAM229B, FAM230J, FAM234A,
FAM234B, FAM237A, FAM237B, FAM239A, FAM240C, FAM241A, FAM241B, FAM24B, FAM3A, FAM3B, FAM3C, FAM43A, FAM47E, FAM47E-STBD1, FAM50B, FAM53A, FAM53B, FAM66B, FAM76A, FAM76B, FAM78A, FAM78B, FAM81A, FAM81B, FAM86B1,
FAM86B3P, FAM86C2P, FAM86DP, FAM86FP, FAM86HP, FAM86KP, FAM87B, FAM89A, FAM8A1, FAM91A1, FAM9B, FAN1, FANCA, FANCB, FANCD2, FANCE, FANCG, FANCI, FANCL, FANCM, FANK1, FANK1-AS1, FAP, FAR1, FAR2,
FAR2-AS1, FARP1, FARP2, FARS2, FARS2-AS1, FARS2-AS2, FARSA, FAS, FASLG, FASN, FASTK, FASTKD1, FASTKD2, FASTKD3, FASTKD4, FASTKD5, FAT1, FAT2, FAT3, FAT4, FAU, FAXC, FAXDC2, FBF1, FBH1,
FBL, FBLL1, FBLN1, FBLN5, FBLN7, FBN1, FBN1-DT, FBN2, FBN3, FBP2, FBRS, FBRSL1, FBXL13, FBXL14, FBXL15, FBXL16, FBXL17, FBXL18, FBXL19, FBXL2, FBXL20, FBXL3, FBXL4, FBXL5, FBXL7,
FBXL8, FBXL9P, FBXO10, FBXO11, FBXO15, FBXO16, FBXO17, FBXO2, FBXO21, FBXO22, FBXO24, FBXO25, FBXO27, FBXO28, FBXO3, FBXO30, FBXO31, FBXO32, FBXO33, FBXO34, FBXO34-AS1, FBXO36, FBXO38, FBXO4, FBXO40,
FBXO41, FBXO42, FBXO43, FBXO44, FBXO45, FBXO46, FBXO47, FBXO48, FBXO5, FBXO6, FBXO7, FBXO8, FBXO9, FBXW11, FBXW2, FBXW4, FBXW5, FBXW7, FBXW8, FCER1A, FCER2, FCF1, FCF1P10, FCF1P4, FCGR2A,
FCGRT, FCHO1, FCHO2, FCHSD2, FCMR, FCN2, FCRL1, FCRL2, FCRL3-AS1, FCRL5, FCRLA, FCRLB, FCSK, FDFT1, FDPS, FDX1, FDX2, FDXACB1, FDXR, FECH, FEM1A, FEM1B, FEM1C, FEN1, FENDRR,
FER, FER1L4, FER1L6, FER1L6-AS1, FERD3L, FERMT1, FERMT2, FERMT3, FERRY3, FES, FETUB, FEV, FEZ2, FEZF1, FEZF1-AS1, FFAR4, FGA, FGD2, FGD3, FGD4, FGD5-AS1, FGD6, FGF1, FGF12, FGF12-AS2,
FGF12-AS3, FGF13, FGF13-AS1, FGF14, FGF14-AS2, FGF14-IT1, FGF18, FGF19, FGF2, FGF20, FGF22, FGF5, FGF7, FGF8, FGF9, FGFBP3-AS1, FGFR1, FGFR1OP2, FGFR2, FGFR3, FGFR3P6, FGFR4, FGFRL1, FGGY, FGL1,
FH, FHAD1, FHDC1, FHIP1B, FHIP2B, FHIT, FHL1, FHL1P1, FHL2, FHL3, FHOD3, FIBCD1, FIBIN, FIBP, FIG4, FIGLA, FIGN, FIGNL1, FIGNL2-DT, FILIP1, FILIP1L, FILNC1, FIP1L1, FIRRE, FIRRM,
FIS1, FITM2, FIZ1, FJX1, FKBP10, FKBP14, FKBP15, FKBP1A, FKBP3, FKBP4, FKBP5, FKBP7, FKBP8, FKBP9, FKBPL, FKRP, FKTN, FKTN-AS1, FLAD1, FLCN, FLG-AS1, FLI1, FLII, FLJ13224, FLJ30679,
FLJ33534, FLJ38576, FLJ40288, FLJ46284, FLNA, FLNB, FLNB-AS1, FLNC, FLNC-AS1, FLOT1, FLOT2, FLRT2, FLRT3, FLT1, FLT3, FLT3LG, FLVCR1, FLVCR2, FLYWCH1, FLYWCH2, FMC1, FMC1-LUC7L2, FMN1, FMN2, FMNL1,
FMNL2, FMNL3, FMO4, FMO5, FMO9P, FMR1, FN1, FN3K, FN3KRP, FNBP1, FNBP1L, FNBP4, FNDC1, FNDC1-AS1, FNDC11, FNDC3A, FNDC3B, FNDC4, FNIP1, FNIP2, FNTA, FNTB, FO704657.1, FOCAD, FOCAD-AS1,
FOLH1, FOLR1, FOLR2, FOS, FOSB, FOSL1, FOSL2, FOSL2-AS1, FOXA1, FOXA2, FOXA3, FOXC2, FOXD1, FOXD3, FOXD3-AS1, FOXF1, FOXH1, FOXJ1, FOXJ3, FOXK1, FOXK2, FOXL1, FOXM1, FOXN2, FOXN3,
FOXN3-AS1, FOXO1, FOXO3, FOXO4, FOXP1, FOXP2, FOXP4, FOXP4-AS1, FOXRED1, FOXRED2, FP325332.1, FPGS, FPGT, FPGT-TNNI3K, FPR1, FPR2, FPR3, FRA10AC1, FRAS1, FRAT1, FRAT2, FREM2, FREM3, FRG1, FRG1-DT,
FRG1BP, FRG1CP, FRG1HP, FRG1JP, FRG2GP, FRK, FRMD1, FRMD3, FRMD3-AS1, FRMD4A, FRMD4B, FRMD5, FRMD6, FRMD6-AS1, FRMD7, FRMD8, FRMPD4, FRRS1, FRS2, FRS3, FRY, FRYL, FRZB, FSAF1, FSBP,
FSCN1, FSCN2, FSD1, FSD1L, FSIP1, FSIP2, FST, FSTL1, FSTL3, FSTL5, FTCD, FTCDNL1, FTH1, FTL, FTLP10, FTO, FTSJ1, FTSJ3, FTX, FUBP1, FUBP3, FUCA1, FUCA2, FUNDC1, FUNDC2,
FUOM, FURIN, FUS, FUT3, FUT4, FUT5, FUT8, FUZ, FXN, FXR1, FXR2, FXYD3, FXYD5, FXYD6, FXYD7, FYB1, FYB2, FYCO1, FYN, FYRD1, FYTTD1, FZD1, FZD2, FZD3, FZD4,
FZD4-DT, FZD5, FZD6, FZD7, FZD9, FZR1, G0S2, G2E3, G3BP1, G3BP1P1, G3BP2, G6PC1, G6PC3, G6PD, GAA, GAB1, GAB3, GABARAP, GABARAPL1, GABARAPL2, GABBR1, GABBR2, GABPA, GABPB1, GABPB2,
GABRA1, GABRA3, GABRA5, GABRA6, GABRB1, GABRB2, GABRB3, GABRE, GABRG2, GABRP, GABRQ, GAD1, GAD2, GADD45A, GADD45B, GADD45G, GADD45GIP1, GADL1, GAK, GAL3ST1, GAL3ST4, GALC, GALE, GALK1, GALK2,
GALM, GALNS, GALNT1, GALNT10, GALNT11, GALNT12, GALNT13, GALNT14, GALNT16, GALNT17, GALNT18, GALNT2, GALNT3, GALNT4, GALNT6, GALNT7-DT, GALNT8, GALNT9, GALNTL5, GALNTL6, GALR2, GALT, GAMT, GAN, GANAB,
GANC, GAP43, GAPDH, GAPDHP15, GAPDHP22, GAPLINC, GAPVD1, GAR1, GAR1-DT, GAREM1, GAREM2, GARIN1B, GARIN5A, GARNL3, GARRE1, GARS1, GART, GAS1, GAS1RR, GAS2, GAS2L1, GAS2L2, GAS2L3, GAS5, GAS6,
GAS6-DT, GAS7, GASK1A, GASK1B, GASK1B-AS1, GATA1, GATA2, GATA3, GATA3-AS1, GATA6, GATAD1, GATAD2A, GATAD2B, GATB, GATC, GATD1, GATD1-DT, GATM, GAU1, GBA1, GBA1LP, GBA2, GBE1, GBF1, GBP2,
GBP3, GBX1, GBX2, GC, GCA, GCAT, GCAWKR, GCC1, GCC2, GCC2-AS1, GCDH, GCFC2, GCH1, GCHFR, GCK, GCKR, GCLC, GCLM, GCN1, GCNT1, GCNT2, GCNT2P1, GCNT3, GCOM1, GCSAML,
GCSH, GDA, GDAP1, GDAP1L1, GDE1, GDF11, GDF15, GDF2, GDF5, GDF6, GDF9, GDI1, GDI2, GDNF, GDPD1, GDPD2, GDPD4, GDPD5, GDPGP1, GEM, GEMIN2, GEMIN4, GEMIN5, GEMIN6, GEMIN7,
GEMIN8, GEN1, GET1, GET3, GET4, GFAP, GFER, GFI1, GFI1B, GFM1, GFM2, GFOD1, GFOD2, GFPT1, GFPT2, GFRA1, GFRA2, GFRA3, GFUS, GGA1, GGA2, GGA3, GGACT, GGCT, GGCTP1,
GGCX, GGH, GGNBP2, GGPS1, GGT1, GGT6, GGT7, GGTLC1, GGTLC2, GGTLC4P, GH1, GH2, GHET1, GHITM, GHR, GHRHR, GHRL, GHRLOS, GID4, GID8, GIGYF2, GIHCG, GIMAP4, GIN1, GINM1,
GINS1, GINS2, GINS3, GINS4, GIPC1, GIPC2, GIPR, GIRGL, GIT1, GIT2, GJA3, GJA5, GJB2, GJB3, GJB7, GJC1, GJC3, GJD3, GJD4, GK5, GKAP1, GLA, GLB1, GLB1L, GLB1L2
